# histone H3K9 methyltransferase activity

Organism: Xenopus laevis
Source: Gene Ontology annotations
Aspect: molecular function
Evidence codes: IEA electronic annotation; ISS sequence or structural similarity

Catalysis of the reaction: S-adenosyl-L-methionine + histone H3 L-lysine (position 9) = S-adenosyl-L-homocysteine + histone H3 N6-methyl-L-lysine (position 9). This reaction is the addition of up to three methyl groups to the lysine residue at position 9 of the histone H3 protein.

Genes annotated directly (1):
- setdb2.S (SET domain bifurcated 2 S homeolog): enables, ISS; IEA

Genes annotated directly: enables, IEA (7):
setdb1.S, suv39h1.L, suv39h2.S, setdb1.L, suv39h2.L, suv39h1.S, ehmt1.L

Identifier: GO:0046974
Synonyms: histone H3K9 methylase activity; histone lysine N-methyltransferase activity (H3-K9 specific); histone methylase activity (H3-K9 specific); histone methyltransferase activity (H3-K9 specific); histone-H3K9 methyltransferase activity
Parent terms: is a protein-lysine N-methyltransferase activity; is a histone H3 methyltransferase activity
Child terms with annotated genes: histone H3K9 dimethyltransferase activity (1); histone H3K9me2 methyltransferase activity (4); histone H3K9 monomethyltransferase activity (1); histone H3K9 trimethyltransferase activity (3)
